Organism: Mus musculus
Source: TFLink, small- and large-scale evidence (part 2 of 4)

Targets, continued:
Dync1li1 Dync1li2 Dync2h1 Dync2i1 Dync2li1 Dynll1 Dynll2 Dynlrb1 Dynlrb2 Dynlt1 Dynlt2b Dynlt3 Dynlt4 Dyrk1b Dyrk2 Dyrk3 Dysf Dzank1 Dzip1 Dzip1l Dzip3 E030030I06Rik E130114P18Rik E130208F15Rik E230025N22Rik
E2f1 E2f2 E2f3 E2f4 E2f5 E2f6 E2f7 E2f8 E4f1 Eaf1 Eaf2 Eapp Ears2 Ebag9 Ebf1 Ebf2 Ebf3 Ebf4 Ebna1bp2 Ebp Ebpl Ecd Ece1 Ece2 Ecel1
Ech1 Echdc1 Echdc2 Echdc3 Echs1 Eci1 Eci2 Eci3 Ecm1 Ecpas Ecscr Ecsit Ect2 Ect2l Eda Eda2r Edar Edaradd Edc3 Edc4 Eddm13 Edem1 Edem2 Edem3 Edf1
Edn1 Edn3 Ednra Ednrb Edrf1 Eea1 Eed Eef1a1 Eef1akmt1 Eef1akmt2 Eef1akmt3 Eef1akmt4 Eef1b2 Eef1d Eef1e1 Eef1g Eef2 Eef2k Eef2kmt Eefsec Eeig1 Eeig2 Eepd1 Efcab10 Efcab12
Efcab14 Efcab3 Efcab6 Efcab7 Efcab9 Efcc1 Efemp1 Efemp2 Efhb Efhc1 Efhd1 Efhd2 Efl1 Efna1 Efna3 Efna4 Efna5 Efnb1 Efnb2 Efnb3 Efr3a Efr3b Efs Eftud2 Egf
Egfl7 Egfr Egln1 Egln2 Egln3 Egr1 Egr2 Egr3 Ehbp1 Ehd1 Ehd2 Ehd3 Ehd4 Ehf Ehhadh Ehmt1 Ehmt2 Ei24 Eid1 Eid2 Eid2b Eif1 Eif1a Eif1ad Eif1ax
Eif1b Eif2a Eif2ak1 Eif2ak2 Eif2ak3 Eif2ak4 Eif2b1 Eif2b2 Eif2b3 Eif2b4 Eif2b5 Eif2d Eif2s1 Eif2s2 Eif2s3x Eif2s3y Eif3a Eif3b Eif3c Eif3d Eif3e Eif3f Eif3g Eif3h Eif3i
Eif3j1 Eif3j2 Eif3k Eif3l Eif3m Eif4a1 Eif4a2 Eif4a3 Eif4b Eif4e Eif4e1b Eif4e2 Eif4e3 Eif4ebp1 Eif4ebp2 Eif4ebp3 Eif4enif1 Eif4g1 Eif4g2 Eif4g3 Eif4h Eif5 Eif5a Eif5a2 Eif5b
Eif6 Eipr1 Elac1 Elac2 Elapor1 Elavl1 Elavl2 Elavl3 Elavl4 Elf1 Elf2 Elf3 Elf4 Elf5 Elfn1 Elk1 Elk3 Elk4 Ell Ell2 Ell3 Elmo1 Elmo2 Elmo3 Elmod1
Elmod2 Elmod3 Eln Eloa Elob Elobl Eloc Elof1 Elovl1 Elovl2 Elovl3 Elovl4 Elovl5 Elovl6 Elovl7 Elp1 Elp2 Elp3 Elp4 Elp5 Elp6 Emb Emc1 Emc10 Emc2
Emc3 Emc4 Emc6 Emc7 Emc8 Emc9 Emd Eme1 Eme2 Emg1 Emid1 Emilin1 Emilin2 Eml1 Eml2 Eml3 Eml4 Eml5 Eml6 Emp1 Emp2 Emp3 Emsy Emx1 Emx2
En1 Enah Enc1 Endog Endov Eng Engase Enho Enkd1 Enkur Eno1 Eno2 Eno3 Eno4 Enoph1 Enox1 Enox2 Enpep Enpp1 Enpp2 Enpp3 Enpp4 Enpp5 Ensa Entpd1
Entpd2 Entpd3 Entpd5 Entpd6 Entpd7 Entpd8 Entr1 Entrep1 Entrep2 Entrep3 Eny2 Eogt Eomes Ep300 Ep400 Epas1 Epb41 Epb41l1 Epb41l2 Epb41l4a Epb41l4b Epb41l5 Epc1 Epc2 Epcam
Epg5 Epha1 Epha2 Epha3 Epha5 Epha6 Epha7 Ephb1 Ephb2 Ephb3 Ephb4 Ephb6 Ephx1 Ephx2 Ephx3 Ephx4 Epm2a Epm2aip1 Epn1 Epn2 Epn3 Epo Epop Eprs1 Eps15
Eps15l1 Eps8 Eps8l1 Eps8l2 Eral1 Erap1 Eras Erbb2 Erbb3 Erbin Erc1 Erc2 Ercc1 Ercc2 Ercc3 Ercc4 Ercc5 Ercc6 Ercc6l Ercc6l2 Ercc8 Ereg Erfe Erg28 Ergic1
Ergic2 Ergic3 Erh Eri1 Eri2 Eri3 Erich1 Erich2 Erlec1 Erlin1 Erlin2 Erln Ermp1 Ern1 Ero1a Ero1b Erp29 Erp44 Errfi1 Esam Esco1 Esco2 Esd Esf1 Esp38
Espl1 Espn Esr1 Esr2 Esrp1 Esrp2 Esrra Esrrb Esrrg Ess2 Esyt1 Esyt2 Esyt3 Etaa1 Etf1 Etfa Etfb Etfdh Etfrf1 Ethe1 Etl4 Etnk1 Etnk2 Ets1 Ets2
Etv1 Etv3 Etv4 Etv5 Etv6 Eva1a Eva1b Eva1c Evc Evc2 Evi5 Evi5l Evl Evx1 Ewsr1 Exd1 Exd2 Exo1 Exo5 Exoc1 Exoc2 Exoc3 Exoc3l Exoc3l2 Exoc4
Exoc5 Exoc6 Exoc6b Exoc7 Exoc8 Exog Exosc1 Exosc10 Exosc2 Exosc3 Exosc4 Exosc5 Exosc7 Exosc8 Exosc9 Exph5 Ext1 Ext2 Extl1 Extl2 Extl3 Eya1 Eya3 Eya4 Ezh1
Ezh2 Ezr F10 F11r F12 F2 F2r F2rl1 F3 F5 F7 F8 F9 Fa2h Faah Faap100 Faap20 Faap24 Fabp1 Fabp3 Fabp5 Fabp7 Fadd Fads1 Fads2
Fads3 Fads6 Faf1 Faf2 Fah Fahd1 Fahd2a Faim Faiml Fam107a Fam107b Fam110a Fam110b Fam110d Fam111a Fam114a1 Fam114a2 Fam117a Fam117b Fam120a Fam120b Fam120c Fam124a Fam131a Fam131b
Fam131c Fam133b Fam135a Fam13a Fam13b Fam13c Fam149a Fam149b Fam151b Fam161a Fam161b Fam162a Fam163a Fam163b Fam167a Fam167b Fam168a Fam168b Fam169a Fam169b Fam171a1 Fam171a2 Fam171b Fam174a Fam174b
Fam174c Fam178b Fam181b Fam184a Fam185a Fam187b Fam193a Fam193b Fam199x Fam204a Fam209 Fam20a Fam20b Fam20c Fam216a Fam219a Fam219b Fam220a Fam221a Fam221b Fam222a Fam222b Fam227a Fam227b Fam228b
Fam229a Fam229b Fam234a Fam234b Fam237b Fam241a Fam241b Fam25a Fam32a Fam3a Fam3c Fam3d Fam43a Fam47e Fam50a Fam50b Fam53a Fam53b Fam53c Fam72a Fam76a Fam76b Fam78a Fam78b Fam81a
Fam89a Fam89b Fam8a1 Fam90a1b Fam91a1 Fam98a Fam98b Fam98c Fan1 Fanca Fancb Fancc Fancd2 Fancd2os Fancf Fancg Fanci Fancl Fancm Fank1 Fap Far1 Farp1 Farp2 Fars2
Farsa Fasn Fastk Fastkd1 Fastkd2 Fastkd3 Fastkd5 Fat1 Fat4 Fau Faxc Fbf1 Fbh1 Fbl Fblim1 Fbll1 Fbln1 Fbn1 Fbn2 Fbp1 Fbrsl1 Fbxl12 Fbxl13 Fbxl14 Fbxl15
Fbxl16 Fbxl17 Fbxl18 Fbxl19 Fbxl20 Fbxl21 Fbxl3 Fbxl4 Fbxl5 Fbxl6 Fbxl7 Fbxl8 Fbxl9 Fbxo10 Fbxo11 Fbxo15 Fbxo16 Fbxo17 Fbxo21 Fbxo22 Fbxo24 Fbxo25 Fbxo27 Fbxo28 Fbxo3
Fbxo30 Fbxo31 Fbxo32 Fbxo33 Fbxo34 Fbxo36 Fbxo38 Fbxo39 Fbxo4 Fbxo42 Fbxo43 Fbxo44 Fbxo45 Fbxo46 Fbxo47 Fbxo48 Fbxo5 Fbxo6 Fbxo7 Fbxo8 Fbxo9 Fbxw10 Fbxw11 Fbxw17 Fbxw2
Fbxw4 Fbxw5 Fbxw7 Fbxw8 Fbxw9 Fcer1g Fcf1 Fcgbp Fcgrt Fcho1 Fcho2 Fchsd1 Fchsd2 Fcmr Fcna Fcor Fcrl5 Fcsk Fdft1 Fdps Fdx1 Fdx2 Fdxacb1 Fdxr Fech
Fem1a Fem1b Fem1c Fen1 Fermt1 Fermt2 Fermt3 Ferry3 Fes Fetub Fev Fez1 Fez2 Fezf1 Fezf2 Ffar4 Fga Fgb Fgd1 Fgd2 Fgd4 Fgd5 Fgd6 Fgf1 Fgf11
Fgf12 Fgf13 Fgf15 Fgf18 Fgf2 Fgf20 Fgf3 Fgf4 Fgf8 Fgf9 Fgfbp3 Fgfr1 Fgfr1op2 Fgfr2 Fgfr3 Fgfr4 Fgfrl1 Fgg Fggy Fgl1 Fgl2 Fgr Fh1 Fhad1 Fhdc1
Fhip1a Fhip1b Fhip2a Fhip2b Fhit Fhl1 Fhl3 Fhl4 Fhod1 Fhod3 Fibcd1 Fibp Ficd Fig4 Fign Fignl1 Fignl2 Filip1 Filip1l Fimp1 Fip1l1 Fis1 Fitm2 Fiz1 Fkbp10
Fkbp11 Fkbp14 Fkbp15 Fkbp1a Fkbp1b Fkbp2 Fkbp3 Fkbp4 Fkbp5 Fkbp7 Fkbp8 Fkbp9 Fkrp Fktn Flad1 Flcn Fli1 Flii Flna Flnb Flot1 Flot2 Flrt2 Flrt3 Flt1
Flt3 Flt3l Flvcr1 Flvcr2 Flywch1 Flywch2 Fmc1 Fmn1 Fmn2 Fmnl1 Fmnl2 Fmnl3 Fmo4 Fmo5 Fmo6 Fmr1 Fmr1nb Fn1 Fn3k Fn3krp Fnbp1 Fnbp1l Fnbp4 Fndc1 Fndc11
Fndc3a Fndc3b Fndc3c1 Fndc4 Fnip1 Fnip2 Fnta Fntb Focad Folr1 Fos Fosb Fosl1 Fosl2 Foxa1 Foxa2 Foxa3 Foxb1 Foxb2 Foxd1 Foxd2 Foxe1 Foxe3 Foxf1 Foxg1
Foxh1 Foxi3 Foxj1 Foxj2 Foxj3 Foxk1 Foxk2 Foxl2 Foxm1 Foxn2 Foxn3 Foxn4 Foxo1 Foxo3 Foxo4 Foxo6 Foxp1 Foxp2 Foxp4 Foxq1 Foxr1 Foxred1 Foxred2 Foxs1 Fpgs
Fpgt Fpr-rs4 Fra10ac1 Fras1 Frat1 Frat2 Frem1 Frem2 Frg2f1 Frmd4a Frmd4b Frmd5 Frmd6 Frmd8 Frmpd1 Frs2 Frs3 Fry Fryl Frzb Fscn1 Fscn3 Fsd1l Fst Fstl3
Ftcd Fth1 Ftl1 Fto Ftsj1 Ftsj3 Fubp1 Fubp3 Fuca1 Fuca2 Fundc1 Fundc2 Fuom Furin Fus Fut1 Fut10 Fut4 Fut8 Fut9 Fuz Fv1 Fxr1 Fxr2 Fxyd1
Fxyd3 Fxyd5 Fxyd6 Fxyd7 Fyb1 Fyco1 Fyn Fyttd1 Fzd1 Fzd10 Fzd2 Fzd3 Fzd4 Fzd5 Fzd6 Fzd7 Fzd8 Fzd9 Fzr1 G0s2 G2e3 G3bp1 G3bp2 G430049J08Rik G430095P16Rik
G6pc3 G6pdx Gaa Gab1 Gab2 Gabarapl1 Gabarapl2 Gabbr1 Gabbr2 Gabpa Gabpb1 Gabpb2 Gabra1 Gabra2 Gabra3 Gabra5 Gabrb2 Gabrb3 Gabrg1 Gabrr2 Gad1 Gad2 Gadd45a Gadd45b Gadd45g
Gadd45gip1 Gak Gal3st1 Gal3st3 Gale Galk1 Galk2 Galns Galnt1 Galnt10 Galnt11 Galnt16 Galnt17 Galnt18 Galnt2 Galnt3 Galnt4 Galnt7 Galnt9 Galr1 Galr2 Galr3 Galt Gamt Gan
Ganab Ganc Gap43 Gapdh Gapdhrt Gapvd1 Gar1 Garem1 Garem2 Garin1a Garin5a Garnl3 Garre1 Gars1 Gart Gas1 Gas2 Gas2l1 Gas2l3 Gas7 Gask1a Gask1b Gata2 Gata3 Gata3un
Gata4 Gata5 Gata6 Gatad1 Gatad2a Gatad2b Gatb Gatc Gatd1 Gatd3a Gatm Gba1 Gba2 Gbe1 Gbf1 Gbgt1 Gbp10 Gbp11 Gbp2 Gbp4 Gbp5 Gbp7 Gbx2 Gc Gca
Gcat Gcc1 Gcc2 Gcdh Gcfc2 Gcgr Gch1 Gchfr Gck Gckr Gclc Gclm Gcn1 Gcnt1 Gcnt2 Gcnt4 Gcsh Gda Gdap1 Gdap1l1 Gdap2 Gde1 Gdf1 Gdf11 Gdf15
Gdf3 Gdf5 Gdf6 Gdf7 Gdf9 Gdi1 Gdi2 Gdnf Gdpd1 Gdpd2 Gdpd5 Gdpgp1 Gem Gemin2 Gemin4 Gemin6 Gemin7 Gemin8 Gen1 Get1 Get3 Get4 Gfap Gfer Gfi1b
Gfm1 Gfm2 Gfod1 Gfod2 Gfpt1 Gfpt2 Gfra1 Gfra2 Gfra3 Gfus Gga1 Gga2 Gga3 Ggact Ggct Ggcx Ggh Ggn Ggnbp1 Ggnbp2 Ggps1 Ggt1 Ggt5 Ggt7 Ggta1
Gh Ghdc Ghitm Ghr Ghrh Gid4 Gid8 Gigyf2 Gimap4 Gimap5 Gimap6 Gimap8 Gimap9 Gin1 Ginm1 Gins1 Gins2 Gins3 Gins4 Gipc1 Gipc2 Git1 Git2 Gja1 Gja3
Gja4 Gjb1 Gjb2 Gjb3 Gjb4 Gjb5 Gjc1 Gjc2 Gjd2 Gk Gk5 Gkap1 Gla Glb1 Glb1l Glb1l2 Glcci1 Glce Gldc Gle1 Glg1 Gli1 Gli2 Gli3 Glipr1l1
Glipr2 Glis1 Glis2 Glis3 Glmn Glmp Glo1 Glod4 Glra1 Glra2 Glrx Glrx2 Glrx3 Glrx5 Gls Gls2 Glt1d1 Glt28d2 Glt6d2 Glt8d1 Gltp Glud1 Glul Glyat Glyctk
Glyr1 Gm10190 Gm10217 Gm10295 Gm10300 Gm10306 Gm10382 Gm10392 Gm10406 Gm10447 Gm10549 Gm10642 Gm10643 Gm10644 Gm10645 Gm10699 Gm10715 Gm10717 Gm10718 Gm10719 Gm10720 Gm10722 Gm10735 Gm10762 Gm10775
Gm10778 Gm10782 Gm10800 Gm10801 Gm10837 Gm10840 Gm10941 Gm10961 Gm10974 Gm11042 Gm11168 Gm11175 Gm11214 Gm11444 Gm11627 Gm11992 Gm12258 Gm13030 Gm13889 Gm14393 Gm14401 Gm15217 Gm15446 Gm15517 Gm1553
Gm15557 Gm1587 Gm16253 Gm17324 Gm17349 Gm17535 Gm17545 Gm17571 Gm19345 Gm19426 Gm20390 Gm20422 Gm20431 Gm20441 Gm20449 Gm20458 Gm20503 Gm20509 Gm20517 Gm20521 Gm20532 Gm20537 Gm20604 Gm20661 Gm20662
Gm20695 Gm20696 Gm20708 Gm20715 Gm21411 Gm21738 Gm21969 Gm21972 Gm21974 Gm21981 Gm21983 Gm21985 Gm21992 Gm2237 Gm2381 Gm266 Gm26920 Gm26938 Gm26965 Gm27021 Gm27029 Gm28036 Gm28038 Gm28042 Gm28043
Gm28044 Gm28047 Gm28051 Gm28308 Gm28557 Gm28778 Gm29394 Gm29427 Gm29609 Gm2a Gm3086 Gm3248 Gm3336 Gm3411 Gm3604 Gm3625 Gm3667 Gm37240 Gm37988 Gm38303 Gm42674 Gm42688 Gm42791 Gm42878 Gm42957
Gm43191 Gm43517 Gm43552 Gm43720 Gm43738 Gm44503 Gm4779 Gm4791 Gm4792 Gm49342 Gm49486 Gm4952 Gm49948 Gm5089 Gm5113 Gm5134 Gm527 Gm5444 Gm5447 Gm5464 Gm5468 Gm5475 Gm5617 Gm5784 Gm6034
Gm6658 Gm6871 Gm7008 Gm7276 Gm8108 Gm8237 Gm8439 Gm867 Gm973 Gm9776 Gm9837 Gm9903 Gm9922 Gm9925 Gm9936 Gm9945 Gm9949 Gm9955 Gm9958 Gm9978 Gm9996 Gmcl1 Gmds Gmeb1 Gmeb2
Gmfb Gmfg Gmip Gmnn Gmppa Gmppb Gmpr Gmpr2 Gmps Gna11 Gna12 Gna13 Gna14 Gna15 Gnai1 Gnai2 Gnai3 Gnal Gnao1 Gnaq Gnas Gnat1 Gnaz Gnb1 Gnb2
Gnb4 Gne Gng10 Gng12 Gng13 Gng2 Gng3 Gng4 Gng5 Gng7 Gng8 Gngt2 Gnl1 Gnl2 Gnl3 Gnl3l Gnmt Gnpat Gnpda1 Gnpda2 Gnpnat1 Gnptab Gnptg Gns Golga1
Golga2 Golga3 Golga4 Golga5 Golga7 Golgb1 Golim4 Golm1 Golm2 Golph3 Golph3l Golt1b Gon4l Gon7 Gopc Gorab Gorasp1 Gorasp2 Gosr1 Gosr2 Got1 Got1l1 Got2 Gp1bb Gp5
Gpa33 Gpaa1 Gpalpp1 Gpam Gpank1 Gpat2 Gpat3 Gpat4 Gpatch1 Gpatch11 Gpatch2 Gpatch2l Gpatch3 Gpatch4 Gpatch8 Gpbp1 Gpbp1l1 Gpc1 Gpc2 Gpc3 Gpc4 Gpc5 Gpc6 Gpcpd1 Gpd1
Gpd1l Gpd2 Gpha2 Gphn Gphr Gpi1 Gpkow Gpld1 Gpn1 Gpn2 Gpn3 Gpr107 Gpr108 Gpr12 Gpr137 Gpr137c Gpr146 Gpr153 Gpr155 Gpr157 Gpr160 Gpr162 Gpr17 Gpr176 Gpr180
Gpr183 Gpr19 Gpr20 Gpr21 Gpr27 Gpr3 Gpr35 Gpr37 Gpr39 Gpr4 Gpr45 Gpr62 Gpr63 Gpr65 Gpr68 Gpr75 Gpr83 Gpr85 Gprasp1 Gprasp2 Gprasp3 Gprc5a Gprc5b Gprc5c Gprin1
Gprin3 Gps1 Gpsm1 Gpsm2 Gpt Gpt2 Gpx1 Gpx2 Gpx3 Gpx4 Gpx7 Gramd1a Gramd1b Gramd2a Gramd2b Gramd4 Grap2 Grb10 Grb14 Grb2 Grb7 Grcc10 Greb1 Grem1 Grem2
Grep1 Grhl1 Grhl2 Grhl3 Grhpr Gria2 Gria3 Gria4 Grid2ip Grik2 Grik3 Grik4 Grik5 Grin2a Grin2b Grin2c Grin3a Grin3b Grina Grip1 Gripap1 Grk2 Grk3 Grk4 Grk5
Grk6 Grm2 Grm3 Grm6 Grm7 Grm8 Grn Grpel1 Grpel2 Grsf1 Grtp1 Grwd1 Gsap Gsdmd Gsdme Gse1 Gsk3a Gsk3b Gskip Gsn Gspt1 Gspt2 Gsr Gss Gsta2
Gsta3 Gsta4 Gstcd Gstk1 Gstm1 Gstm4 Gstm5 Gstm6 Gstm7 Gsto1 Gsto2 Gstp1 Gstp3 Gstt1 Gstt2 Gstt3 Gstz1 Gsx1 Gtf2a1 Gtf2a2 Gtf2b Gtf2e1 Gtf2e2 Gtf2f1 Gtf2f2
Gtf2h1 Gtf2h2 Gtf2h3 Gtf2h4 Gtf2h5 Gtf2i Gtf2ird1 Gtf2ird2 Gtf3a Gtf3c1 Gtf3c2 Gtf3c3 Gtf3c4 Gtf3c5 Gtf3c6 Gtpbp1 Gtpbp10 Gtpbp2 Gtpbp3 Gtpbp4 Gtpbp6 Gtpbp8 Gtse1 Guca1b Guca2b
Gucd1 Gucy1a1 Gucy1a2 Gucy2e Guf1 Guk1 Gulo Gulp1 Gusb Gxylt1 Gxylt2 Gyg1 Gypa Gys1 Gzf1 Gzmm H13 H1f0 H1f1 H1f10 H1f2 H1f3 H1f4 H1f5 H1f9
H2-DMa H2-K1 H2-M5 H2-Oa H2-Q7 H2-T13 H2-T22 H2-T23 H2-T24 H2ac1 H2ac10 H2ac11 H2ac12 H2ac13 H2ac15 H2ac18 H2ac20 H2ac21 H2ac22 H2ac23 H2ac25 H2ac4 H2ac6 H2ac7 H2ac8
H2aj H2ax H2az1 H2az2 H2bc1 H2bc12 H2bc14 H2bc18 H2bc21 H2bc22 H2bc27 H2bc3 H2bc4 H2bc7 H2bc9 H3-3a H3c1 H3c2 H4c1 H60b H6pd Haao Habp2 Habp4 Hacd1
Hacd2 Hacd3 Hacd4 Hace1 Hacl1 Hacl2 Hadh Hadha Hadhb Hagh Haghl Hal Hamp Hand1 Hand2 Hao1 Hap1 Hapln2 Hapln3 Hapln4 Harbi1 Hars1 Hars2 Hat1 Haus1
Haus2 Haus3 Haus4 Haus5 Haus6 Haus7 Haus8 Hax1 Hbegf Hbp1 Hbs1l Hc Hcar1 Hccs Hcfc1 Hcfc1r1 Hcfc2 Hck Hcls1 Hcn1 Hcn2 Hcn3 Hcn4 Hcrtr2 Hdac1
Hdac10 Hdac11 Hdac4 Hdac5 Hdac6 Hdac7 Hdac8 Hdac9 Hdc Hddc2 Hddc3 Hdgf Hdgfl2 Hdhd2 Hdhd3 Hdlbp Heatr1 Heatr3 Heatr5a Heatr5b Heatr6 Hebp1 Hebp2 Heca Hectd1
Hectd2 Hectd3 Hectd4 Hecw2 Heg1 Helb Hells Helq Helt Helz Helz2 Hemk1 Hemk2 Hepacam2 Herc1 Herc2 Herc3 Herc4 Herc6 Herpud1 Herpud2 Hes1 Hes2 Hes5 Hes6
Hes7 Hexa Hexb Hexd Hexim1 Hexim2 Hey2 Heyl Hfe Hfm1 Hgd Hgfac Hgh1 Hgs Hgsnat Hhat Hhex Hhip Hhipl1 Hibadh Hibch Hic1 Hic2 Hid1 Hif1a
Hif1an Hif3a Higd1a Higd2a Hikeshi Hilpda Hinfp Hint1 Hint2 Hint3 Hip1 Hip1r Hipk1 Hipk2 Hipk3 Hipk4 Hira Hirip3 Hist1h2ap Hivep1 Hivep2 Hivep3 Hjurp Hjv Hk1
Hlcs Hlf Hltf Hlx Hmbox1 Hmbs Hmces Hmcn1 Hmcn2 Hmg20a Hmg20b Hmga1 Hmga2 Hmgb1 Hmgb2 Hmgb3 Hmgcl Hmgcll1 Hmgcr Hmgcs1 Hmgcs2 Hmgn1 Hmgn2 Hmgn3 Hmgn5
Hmgxb3 Hmgxb4 Hmmr Hmox1 Hmox2 Hmx2 Hmx3 Hnf1a Hnf1b Hnf4a Hnrnpa0 Hnrnpa1 Hnrnpa2b1 Hnrnpa3 Hnrnpab Hnrnpc Hnrnpd Hnrnpdl Hnrnpf Hnrnph1 Hnrnph2 Hnrnph3 Hnrnpk Hnrnpl Hnrnpll
Hnrnpr Hnrnpu Hnrnpul1 Hnrnpul2 Hoga1 Homer1 Homer2 Homer3 Homez Hook1 Hook2 Hook3 Hopx Hormad1 Hormad2 Hoxa10 Hoxa3 Hoxa4 Hoxa5 Hoxa7 Hoxa9 Hoxb1 Hoxb13 Hoxb2 Hoxb3
Hoxb4 Hoxb5 Hoxb6 Hoxb7 Hoxb8 Hoxc10 Hoxc11 Hoxc13 Hoxc4 Hoxc5 Hoxc6 Hoxc8 Hoxc9 Hoxd10 Hoxd12 Hoxd13 Hoxd3 Hoxd8 Hoxd9 Hp1bp3 Hpca Hpcal1 Hpcal4 Hpd Hpdl
Hpf1 Hpgd Hpn Hprt1 Hps1 Hps3 Hps4 Hps5 Hps6 Hpse Hpx Hr Hras Hrct1 Hrg Hrh1 Hrh3 Hrk Hrob Hs1bp3 Hs2st1 Hs3st1 Hs3st3a1 Hs3st3b1 Hs3st4
Hs3st5 Hs3st6 Hs6st1 Hs6st2 Hs6st3 Hsbp1 Hscb Hsd11b1 Hsd11b2 Hsd17b1 Hsd17b10 Hsd17b11 Hsd17b12 Hsd17b13 Hsd17b14 Hsd17b2 Hsd17b4 Hsd17b7 Hsd17b8 Hsd3b3 Hsd3b7 Hsdl1 Hsdl2 Hsf1 Hsf2
Hsf2bp Hsf4 Hsp90aa1 Hsp90ab1 Hsp90b1 Hspa12a Hspa12b Hspa13 Hspa14 Hspa2 Hspa4 Hspa4l Hspa5 Hspa8 Hspa9 Hspb1 Hspb2 Hspb3 Hspb6 Hspb7 Hspb8 Hspb9 Hspbap1 Hspbp1 Hspd1
Hspe1 Hspg2 Hsph1 Htatip2 Htatsf1 Htr1a Htr1b Htr1d Htr5a Htra1 Htra2 Htra4 Hunk Hus1 Huwe1 Hvcn1 Hyal1 Hyal2 Hyal3 Hycc1 Hycc2 Hydin Hyi Hykk Hyls1
Hyou1 Hypk Iah1 Iars1 Iars2 Iba57 Ibtk Ica1 Ica1l Icam1 Icam2 Icam4 Icam5 Ice1 Ice2 Icmt Icosl Id1 Id2 Id3 Id4 Idh1 Idh2 Idh3a Idh3b
Idh3g Idi1 Idnk Ido2 Ids Idua Ier2 Ier3ip1 Ier5 Ier5l Iffo1 Iffo2 Ifi27 Ifi30 Ifi35 Ifih1 Ifit1 Ifit1bl2 Ifit2 Ifitm1 Ifitm10 Ifitm2 Ifitm3 Ifitm5 Ifitm7
Ifnar1 Ifnar2 Ifnb1 Ifngr1 Ifngr2 Ifnk Ifnlr1 Ifrd1 Ifrd2 Ift122 Ift140 Ift172 Ift20 Ift22 Ift25 Ift27 Ift38 Ift46 Ift52 Ift54 Ift56 Ift57 Ift70a1 Ift70a2 Ift74
Ift80 Ift81 Ift88 Iftap Igbp1 Igdcc3 Igdcc4 Igf1 Igf2 Igf2bp1 Igf2bp2 Igf2bp3 Igf2r Igfals Igfbp1 Igfbp2 Igfbp3 Igfbp4 Igfbp5 Igfbp7 Igfbpl1 Igflr1 Ighmbp2 Ighv1-67 Ighv7-3
Ighv8-5 Iglj1 Igsf10 Igsf11 Igsf23 Igsf3 Igsf5 Igsf8 Igsf9 Igsf9b Ihh Iigp1c Ik Ikbip Ikbkb Ikbke Ikbkg Ikzf2 Ikzf4 Ikzf5 Il10ra Il10rb Il11 Il11ra1 Il12b
Il13ra1 Il13ra2 Il15 Il15ra Il17c Il17d Il17rb Il17rc Il17rd Il17re Il18r1 Il18rap Il1a Il1b Il1r1 Il1rap Il1rapl2 Il22ra1 Il33 Il3ra Il4i1 Il4ra Il6ra Il6st Il7
Ildr1 Ildr2 Ilf2 Ilf3 Ilk Ilkap Ilrun Immp1l Immp2l Immt Imp3 Imp4 Impa1 Impa2 Impact Impdh1 Impdh2 Ina Inafm1 Inafm2 Inava Incenp Inf2 Ing1 Ing2
Ing3 Ing4 Ing5 Inha Inhbe Inhca Inip Inka1 Inka2 Inmt Ino80 Ino80b Ino80c Ino80d Ino80e Inpp1 Inpp4a Inpp4b Inpp5a Inpp5b Inpp5d Inpp5e Inpp5f Inpp5k Inppl1
Insig1 Insig2 Insl6 Insm1 Insr Insyn1 Ints1 Ints10 Ints11 Ints12 Ints13 Ints14 Ints2 Ints3 Ints4 Ints5 Ints6 Ints6l Ints7 Ints8 Ints9 Intu Invs Ip6k1 Ip6k2
Ip6k3 Ipmk Ipo11 Ipo13 Ipo4 Ipo5 Ipo7 Ipo9 Ipp Ippk Iqank1 Iqcb1 Iqce Iqcf3 Iqcg Iqch Iqck Iqgap1 Iqgap2 Iqgap3 Iqsec1 Irag1 Irag2 Irak1 Irak1bp1
Irak2 Irak3 Irak4 Ireb2 Irf1 Irf2 Irf2bp1 Irf2bp2 Irf2bpl Irf3 Irf4 Irf5 Irf6 Irf7 Irf8 Irf9 Irgm1 Irgq Irs1 Irs2 Irs4 Irx2 Irx4 Irx5 Irx6
Isca1 Isca2 Iscu Isg15 Isg20 Isg20l2 Isl1 Isl2 Islr2 Ism1 Ism2 Isoc1 Isoc2a Isoc2b Ist1 Isy1 Isyna1 Itch Itfg1 Itfg2 Itga1 Itga10 Itga11 Itga2b Itga3
Itga4 Itga5 Itga6 Itga7 Itga8 Itga9 Itgal Itgav Itgb1 Itgb1bp1 Itgb3 Itgb3bp Itgb4 Itgb5 Itgb6 Itgb7 Itgb8 Itgbl1 Itih1 Itih3 Itih4 Itih5 Itk Itm2a Itm2b
Itm2c Itpa Itpk1 Itpka Itpkb Itpkc Itpr1 Itpr2 Itpr3 Itprid2 Itprip Itpripl1 Itsn1 Itsn2 Ivd Ivns1abp Iws1 Izumo1 Izumo1r Izumo2 Izumo4 Jade1 Jade2 Jade3 Jag1
Jag2 Jagn1 Jak1 Jak2 Jak3 Jakmip1 Jakmip2 Jam2 Jam3 Jarid2 Jcad Jdp2 Jhy Jkamp Jmjd1c Jmjd4 Jmjd6 Jmjd7 Jmjd8 Jmy Josd1 Josd2 Jph1 Jph4 Jpt1
Jpt2 Jsrp1 Jtb Jun Junb Jup Kalrn Kank1 Kank2 Kansl1 Kansl2 Kansl3 Kantr Kars1 Kash5 Kat14 Kat2a Kat2b Kat5 Kat6a Kat6b Kat7 Kat8 Katna1 Katnal1
Katnal2 Katnb1 Katnbl1 Katnip Kazald1 Kazn Kbtbd11 Kbtbd12 Kbtbd13 Kbtbd2 Kbtbd3 Kbtbd4 Kbtbd6 Kbtbd7 Kbtbd8 Kcmf1 Kcna1 Kcna2 Kcna3 Kcna6 Kcna7 Kcnab2 Kcnab3 Kcnb1 Kcnb2
Kcnc1 Kcnc2 Kcnc3 Kcnc4 Kcnd1 Kcnd2 Kcnd3 Kcne3 Kcnf1 Kcng2 Kcng3 Kcng4 Kcnh1 Kcnh2 Kcnh3 Kcnh4 Kcnh5 Kcnh6 Kcnh7 Kcnip2 Kcnip3 Kcnj10 Kcnj12 Kcnj14 Kcnj16
Kcnj2 Kcnj3 Kcnj4 Kcnj8 Kcnk1 Kcnk12 Kcnk13 Kcnk2 Kcnk5 Kcnk6 Kcnk9 Kcnma1 Kcnmb3 Kcnmb4 Kcnn1 Kcnn2 Kcnn3 Kcnq2 Kcnq3 Kcnq4 Kcnq5 Kcnt1 Kcnt2 Kcnu1 Kcp
Kctd1 Kctd10 Kctd12 Kctd13 Kctd15 Kctd17 Kctd18 Kctd2 Kctd20 Kctd21 Kctd3 Kctd4 Kctd5 Kctd6 Kctd7 Kctd8 Kctd9 Kdelr1 Kdelr2 Kdelr3 Kdf1 Kdg4 Kdm1a Kdm1b Kdm2b
Kdm3a Kdm3b Kdm4a Kdm4b Kdm4c Kdm4d Kdm5a Kdm5b Kdm5c Kdm6a Kdm6b Kdm7a Kdm8 Kdr Kdsr Keap1 Keg1 Kera Khdc3 Khdc4 Khdrbs2 Khdrbs3 Khk Khnyn Khsrp
Kiaa0100 Kiaa0895 Kiaa1522 Kidins220 Kif11 Kif13a Kif13b Kif14 Kif15 Kif16b Kif17 Kif18a Kif18b Kif1a Kif1b Kif20a Kif20b Kif21a Kif21b Kif22 Kif23 Kif24 Kif26a Kif26b Kif2a
Kif2c Kif3a Kif3b Kif3c Kif5a Kif5b Kif5c Kif6 Kif7 Kif9 Kifap3 Kifbp Kifc1 Kifc2 Kifc3 Kifc5b Kin Kirrel1 Kirrel2 Kirrel3 Kiss1r Kit Kitl Kiz Klb
Klc1 Klc2 Klc3 Klc4 Klf10 Klf11 Klf13 Klf14 Klf15 Klf16 Klf17 Klf2 Klf3 Klf4 Klf5 Klf7 Klf8 Klf9 Klhdc1 Klhdc10 Klhdc2 Klhdc3 Klhdc4 Klhdc7b Klhdc8b
Klhdc9 Klhl10 Klhl11 Klhl12 Klhl13 Klhl15 Klhl17 Klhl18 Klhl2 Klhl20 Klhl21 Klhl22 Klhl23 Klhl24 Klhl25 Klhl26 Klhl28 Klhl29 Klhl3 Klhl31 Klhl34 Klhl35 Klhl36 Klhl42 Klhl5
Klhl6 Klhl7 Klhl8 Klhl9 Klk1 Klk1b22 Klk6 Klk8 Klk9 Klkb1 Klra2 Kmo Kmt2a Kmt2b Kmt2d Kmt2e Kmt5a Kmt5b Kmt5c Kng1 Kng2 Knl1 Knop1 Knstrn Kntc1
Kpna1 Kpna2 Kpna3 Kpna4 Kpna6 Kpnb1 Kptn Krabd3 Kras Krcc1 Kremen1 Kremen2 Kri1 Krit1 Krr1 Krt13 Krt17 Krt18 Krt19 Krt20 Krt222 Krt23 Krt32 Krt42 Krt79
Krt8 Krt86 Krt87 Krtap10-29 Krtap10-34 Krtap19-9b Krtap31-3 Krtap4-25 Krtcap2 Krtcap3 Krtdap Ksr1 Ksr2 Kti12 Ktn1 Kxd1 Kyat1 Kyat3 Kynu L1cam L1td1 L2hgdh L3hypdh L3mbtl1 L3mbtl2
L3mbtl3 Lacc1 Lactb Lactb2 Lad1 Lag3 Lage3 Lama1 Lama2 Lama4 Lama5 Lamb1 Lamb2 Lamb3 Lamc1 Lamc2 Lamc3 Lamp1 Lamp2 Lamp5 Lamtor1 Lamtor2 Lamtor3 Lamtor4 Lancl1
Lancl2 Lap3 Laptm4a Laptm4b Laptm5 Large1 Large2 Larp1 Larp1b Larp4 Larp4b Larp6 Larp7 Lars1 Lars2 Las1l Lasp1 Lats1 Lats2 Layn Lbh Lbhd1 Lbp Lbr Lbx1
Lbx2 Lca5 Lcat Lclat1 Lcmt1 Lcmt2 Lcor Lcorl Lcp1 Lctl Ldah Ldb1 Ldha Ldhal6b Ldhb Ldhc Ldhd Ldlr Ldlrad2 Ldlrad3 Ldlrad4 Leap2 Lef1 Lefty1 Lefty2
Leg1 Lekr1 Lemd1 Lemd2 Lemd3 Leng8 Leng9 Leo1 Lep Lepr Leprot Leprotl1 Letm1 Letm2 Letmd1 Lfng Lgals1 Lgals12 Lgals3 Lgals3bp Lgals4 Lgals7 Lgals8 Lgals9 Lgalsl
Lgi1 Lgi2 Lgi3 Lgi4 Lgmn Lgr4 Lgr5 Lgr6 Lhb Lhfpl2 Lhfpl4 Lhfpl5 Lhfpl6 Lhfpl7 Lhpp Lhx1 Lhx2 Lhx3 Lhx4 Lhx5 Lhx6 Lhx9 Lias Lif Lifr
Lig1 Lig3 Lig4 Lilra6 Lima1 Limch1 Limd1 Limd2 Lime1 Limk1 Limk2 Lims1 Lims2 Lin28a Lin37 Lin52 Lin54 Lin7a Lin7b Lin7c Lin9 Lingo1 Lingo2 Lins1 Lipa
Lipc Lipe Lipg Liph Lipt1 Lipt2 Litaf Lix1 Lix1l Lkaaear1 Llgl1 Llgl2 Llph Lman1 Lman2 Lman2l Lmbr1 Lmbr1l Lmbrd1 Lmbrd2 Lmcd1 Lmf1 Lmf2 Lmln Lmna
Lmnb1 Lmnb2 Lmntd1 Lmo1 Lmo2 Lmo3 Lmo4 Lmo7 Lmtk2 Lmtk3 Lmx1a Lnpep Lnpk Lnx2 Lonp1 Lonp2 Lonrf1 Lonrf2 Lonrf3 Loxl1 Loxl3 Loxl4 Lpar1 Lpar2 Lpar3
Lpar5 Lpcat1 Lpcat2 Lpcat2b Lpcat3 Lpcat4 Lpgat1 Lpin1 Lpin2 Lpin3 Lpp Lrat Lratd1 Lrba Lrch1 Lrch2 Lrch3 Lrch4 Lrfn2 Lrfn3 Lrfn4 Lrg1 Lrguk Lrif1 Lrig1
Lrig2 Lrig3 Lrmda Lrp1 Lrp10 Lrp11 Lrp12 Lrp1b Lrp2 Lrp2bp Lrp3 Lrp4 Lrp5 Lrp6 Lrp8 Lrpap1 Lrpprc Lrr1 Lrrc1 Lrrc10 Lrrc10b Lrrc14 Lrrc15 Lrrc19 Lrrc2
Lrrc20 Lrrc23 Lrrc24 Lrrc25 Lrrc26 Lrrc27 Lrrc28 Lrrc3 Lrrc34 Lrrc3b Lrrc3c Lrrc40 Lrrc41 Lrrc42 Lrrc45 Lrrc46 Lrrc47 Lrrc49 Lrrc4b Lrrc4c Lrrc51 Lrrc56 Lrrc57 Lrrc58 Lrrc59
Lrrc61 Lrrc63 Lrrc66 Lrrc69 Lrrc7 Lrrc71 Lrrc73 Lrrc74b Lrrc75a Lrrc75b Lrrc8a Lrrc8b Lrrc8c Lrrc8d Lrrc8e Lrrc9 Lrrcc1 Lrrd1 Lrrfip1 Lrrfip2 Lrriq3 Lrriq4 Lrrk1 Lrrk2 Lrrn2
Lrrn4 Lrrtm1 Lrrtm3 Lrsam1 Lrwd1 Lsamp Lsg1 Lsm1 Lsm10 Lsm11 Lsm12 Lsm14a Lsm14b Lsm3 Lsm4 Lsm5 Lsm6 Lsm7 Lsm8 Lsmem1 Lsp1 Lsr Lss Lst1 Lta4h
Ltb4r1 Ltbp1 Ltbp2 Ltbp4 Ltbr Ltk LTO1 Ltv1 Luc7l Luc7l2 Luc7l3 Lum Lurap1l Luzp1 Luzp2 Lxn Ly6e Ly6g2 Ly6g5b Ly6g6c Ly6g6g Ly6h Ly6k Ly75 Ly96
Lyar Lyn Lypd1 Lypd4 Lypd6 Lypd6b Lypla1 Lypla2 Lyplal1 Lyrm1 Lyrm2 Lyrm4 Lyrm7 Lyrm9 Lyset Lysmd1 Lysmd2 Lysmd3 Lysmd4 Lyst Lyzl4 Lyzl6 Lzic Lztfl1 Lztr1
Lzts1 Lzts2 Lzts3 M6pr Mab21l3 Mab21l4 Macf1 Macir Maco1 Macrod1 Macrod2 Macroh2a1 Mad1l1 Mad2l1 Mad2l1bp Mad2l2 Madcam1 Madd Maea Maf Maf1 Mafa Mafb Maff Mafg
Mafk Mageb3 Maged1 Maged2 Mageh1 Magel2 Magi1 Magi2 Magi3 Magix Magoh Magohb Magt1 Maip1 Mak16 Mal Mal2 Mall Malsu1 Malt1 Mamdc2 Mamdc4 Maml1 Maml2 Maml3
Mamstr Man1a Man1b1 Man1c1 Man2a1 Man2a2 Man2b1 Man2b2 Man2c1 Manba Manbal Manea Maneal Manf Mansc1 Mansc4 Maoa Maob Map10 Map1a Map1b Map1lc3a Map1lc3b Map1s Map2
Map2k1 Map2k2 Map2k3 Map2k4 Map2k5 Map2k6 Map2k7 Map3k1 Map3k10 Map3k12 Map3k14 Map3k15 Map3k2 Map3k20 Map3k21 Map3k3 Map3k4 Map3k5 Map3k6 Map3k7 Map3k8 Map3k9 Map4 Map4k1 Map4k2
Map4k3 Map4k4 Map4k5 Map6d1 Map7 Map7d1 Map7d3 Map9 Mapda Mapk1 Mapk11 Mapk12 Mapk14 Mapk15 Mapk1ip1 Mapk1ip1l Mapk3 Mapk4 Mapk6 Mapk7 Mapk8 Mapk8ip1 Mapk8ip2 Mapk8ip3 Mapk9
Mapkap1 Mapkapk2 Mapkapk3 Mapkapk5 Mapkbp1 Mapre1 Mapre2 Mapre3 Mapt Marchf1 Marchf10 Marchf11 Marchf3 Marchf4 Marchf5 Marchf6 Marchf7 Marchf8 Marchf9 Marcks Marcksl1 Marf1 Mark1 Mark2 Mark3
Mark4 Mars1 Mars2 Marveld1 Marveld2 Marveld3 Maskbp3 Masp1 Masp2 Mast1 Mast2 Mast3 Mast4 Mastl Mat1a Mat2a Mat2b Matcap1 Matk Matn2 Matr3 Mau2 Mavs Max Mb21d2
Mbd2 Mbd3 Mbd4 Mbd5 Mbd6 Mbip Mbl1 Mbl2 Mblac1 Mblac2 Mbnl1 Mbnl2 Mbnl3 Mboat1 Mboat2 Mboat7 Mbp Mbtd1 Mbtps1 Mbtps2 Mc1r Mc3r Mc5r Mcam Mcat
Mcc Mccc1 Mccc2 Mcee Mcf2l Mcfd2 Mcidas Mcl1 Mcm10 Mcm2 Mcm3 Mcm3ap Mcm4 Mcm6 Mcm7 Mcm8 Mcmbp Mcoln1 Mcoln2 Mcph1 Mcrip1 Mcrip2 Mcrs1 Mctp1 Mctp2
Mcts1 Mcts2 Mcu Mcur1 Mdc1 Mdfi Mdfic Mdga1 Mdh1 Mdh1b Mdh2 Mdk Mdm2 Mdm4 Mdn1 Mdp1 Me1 Me2 Me3 Mea1 Meaf6 Meak7 Mecom Mecp2 Mecr
Med1 Med10 Med12 Med12l Med13 Med13l Med14 Med15 Med16 Med17 Med18 Med19 Med20 Med21 Med22 Med24 Med25 Med26 Med27 Med28 Med29 Med30 Med31 Med4 Med6
Med7 Med8 Med9 Mef2a Mef2b Mef2c Mef2d Megf10 Megf6 Megf8 Megf9 Mei4 Meig1 Meiob Meioc Meiosin Meis1 Meis2 Meis3 Meltf Memo1 Men1 Meox1 Meox2 Mepce
Mertk Mesd Mesp1 Mest Met Metap1 Metap1d Metap2 Metrn Metrnl Mettl1 Mettl13 Mettl14 Mettl15 Mettl16 Mettl17 Mettl18 Mettl2 Mettl21a Mettl22 Mettl23 Mettl24 Mettl25 Mettl25b Mettl26
Mettl27 Mettl28 Mettl3 Mettl4 Mettl5 Mettl6 Mettl8 Mettl9 Mex3a Mex3b Mex3c Mex3d Mfap1a Mfap1b Mfap3 Mfap3l Mfap5 Mff Mfge8 Mfhas1 Mfn1 Mfn2 Mfng Mfrp Mfsd1
Mfsd11 Mfsd12 Mfsd2a Mfsd2b Mfsd6 Mfsd8 Mga Mgarp Mgat1 Mgat2 Mgat3 Mgat4a Mgat4b Mgat4e Mgat5 Mgat5b Mgll Mgme1 Mgmt Mgrn1 Mgst1 Mgst3 Mia Mia2 Mia3

Transcription factor: Rara (retinoic acid receptor, alpha)
